Organism: Drosophila melanogaster
Source: Gene Ontology annotations
Aspect: biological process
Evidence codes: IBA biological aspect of ancestor; IEA electronic annotation; ISS sequence or structural similarity

Genes annotated directly (1):
- Phax (Phosphorylated adaptor for RNA export): involved in, IEA; ISS; IBA

GO term: snRNA export from nucleus
The directed movement of snRNA from the nucleus to the cytoplasm.
Identifier: GO:0006408
Synonyms: snRNA export from cell nucleus; snRNA export out of nucleus; snRNA transport from nucleus to cytoplasm; snRNA-nucleus export
Parent terms: is a RNA export from nucleus; is a snRNA transport
